Organism: Homo sapiens
Source: Probes & Drugs

Targets (41):
- CHRM1 (cholinergic receptor muscarinic 1): biochemical pActivity 4.68
- CYP2C19 (cytochrome P450 family 2 subfamily C member 19): biochemical pActivity 4.9
- CYP2C9 (cytochrome P450 family 2 subfamily C member 9): biochemical pActivity 5.1
- CYP2D6 (cytochrome P450 family 2 subfamily D member 6 (gene/pseudogene)): biochemical pActivity 4.55
- CYP3A4 (cytochrome P450 family 3 subfamily A member 4): biochemical pActivity 6.1
- FFP: biochemical pActivity 4.5
- GMNN (geminin DNA replication inhibitor): biochemical pActivity 4.9
- HPGD (15-hydroxyprostaglandin dehydrogenase): biochemical pActivity 4.8
- HSD17B10 (hydroxysteroid 17-beta dehydrogenase 10): biochemical pActivity 4.4
- HTR1A (5-hydroxytryptamine receptor 1A): partial agonist; biochemical pActivity 7.15
- HTR1B (5-hydroxytryptamine receptor 1B): antagonist, partial agonist; biochemical pActivity 9.2
- HTR1D (5-hydroxytryptamine receptor 1D): antagonist, partial agonist; biochemical pActivity 8.6
- HTR1E (5-hydroxytryptamine receptor 1E): partial agonist; biochemical pActivity 5.4
- HTR1F (5-hydroxytryptamine receptor 1F): partial agonist; biochemical pActivity 6.8
- HTR2A (5-hydroxytryptamine receptor 2A): agonist; biochemical pActivity 7.8
- HTR2B (5-hydroxytryptamine receptor 2B): partial agonist; biochemical pActivity 6.2
- HTR2C (5-hydroxytryptamine receptor 2C): partial agonist; biochemical pActivity 7.0
- HTR3A (5-hydroxytryptamine receptor 3A): biochemical pActivity 5.2
- HTR3B (5-hydroxytryptamine receptor 3B): biochemical pActivity 5.2
- HTR3C (5-hydroxytryptamine receptor 3C): biochemical pActivity 5.2
- HTR3D (5-hydroxytryptamine receptor 3D): biochemical pActivity 5.2
- HTR3E (5-hydroxytryptamine receptor 3E): biochemical pActivity 5.2
- HTR5A (5-hydroxytryptamine receptor 5A): biochemical pActivity 5.2
- HTR6 (5-hydroxytryptamine receptor 6): partial agonist; biochemical pActivity 5.8
- HTR7 (5-hydroxytryptamine receptor 7): biochemical pActivity 6.2
- KMT2A (lysine methyltransferase 2A): biochemical pActivity 4.88
- LEF: biochemical pActivity 4.75
- LMNA (lamin A/C): biochemical pActivity 4.88
- MAPK1 (mitogen-activated protein kinase 1): biochemical pActivity 4.9
- MAPT (microtubule associated protein tau): biochemical pActivity 5.05
- MEN1 (menin 1): biochemical pActivity 4.88
- MTOR (mechanistic target of rapamycin kinase): cellular pActivity 5.01
- NFKB1 (nuclear factor kappa B subunit 1): biochemical pActivity 6.85
- NPSR1 (neuropeptide S receptor 1): biochemical pActivity 4.8
- PMP22 (peripheral myelin protein 22): biochemical pActivity 4.77
- RAD52 (RAD52 DNA repair protein): biochemical pActivity 5.11
- RORC (RAR related orphan receptor C): biochemical pActivity 4.6
- SLC6A4 (solute carrier family 6 member 4): biochemical pActivity 6.0
- THPO (thrombopoietin): biochemical pActivity 5.0
- TP53 (tumor protein p53): biochemical pActivity 4.6
- TSHR (thyroid stimulating hormone receptor): biochemical pActivity 5.2

Compound: GR 127935
